Organism: Mus musculus
Source: DIANA-TarBase v9

Targets supported by HITS-CLIP (5):
Ap2a2, Ints6, Mcm3, Rfx7, Spen

microRNA: mmu-miR-3073a-5p
